# ZNF555 (zinc finger protein 555)

Organism: Homo sapiens
Source: ChEA3 tissue library, circulatory
Content: genes co-expressed with the factor in samples of this tissue

Co-expressed genes (300):
ZNF264, MTO1, ZNF546, ZNF426, SMAD4, ZNF224, ARIH1, ZNF611, ZNF141, PTBP2, WHAMMP3, ELF2, AGO3, LRIG2, MORC3, ZNF440, ZNF765, TTBK2, ZNF451, ZNF383, ATAD2B, ZNF780A, BRWD1, FAM227A, ZNF382,
ZNF667, ZNF347, PAPOLG, ZNF788P, ZNF568, INPP5B, ZNF562, ANGEL2, CCDC30, ZFP14, ZNF791, ZNF506, FBXL4, KANSL1L, ZNF626, FBXL20, DYRK1A, E2F5, ZNF37BP, GPATCH2L, ZNF529, KIAA2012, CDKL5, THAP5, XRN1,
TMEM67, ZNF445, HAPSTR1, BRAF, MED13, ALG11, ADCY2, ZNF225, ZNF250, RP11-33B1.1, ZNF283, SMAD2, CYB5R5, ZNF8, ZBTB25, HACE1, SCAND2P, POLK, CTD-2554C21.2, SLC27A5, DELEC1, ARID2, RP11-455G16.1, PLEKHA5, C12orf76,
GLB1L3, SLC14A2, CTD-2245F17.3, EFCAB13, ZNF891, ASPA, ZFP82, GABPB2, ZNF431, CTCFL, HMBOX1, KIAA0825, KLRD1, ZNF621, ZMYM2, HELZ, HINFP, SNX13, ZBTB10, TTC39B, POC1B, ZNF200, CNOT2, TBL1XR1, AL023806.1,
C5AR2, IYD, ZNF548, GADL1, C4BPB, MAGI2, SLC60A2, PRDM7, ZNF780B, KRABD5, C4orf36, INO80D, RORA, CCDC66, EFCAB6, ZNF774, HELB, LCOR, RP11-307A17.2, ZNF814, ZNF292, PDE6A, WFDC1, CCDC125, CTD-2311M21.2,
RALGAPA1, CCDC7, FAM47E, MCF2L2, PCDHA4, CATSPER2, ZNF557, TMEM236, SHPRH, FEM1B, N4BP2, ZFYVE16, TYW5, ERVW-1, RP11-646I6.3, GPR155, UGT1A1, PDXDC2P, ZNF875, TMEM161B, GOLGA2P5, ZNF674, ZBTB44, RBM12B, SLC35A3,
ZNF417, PCCA, ABRAXAS1, PTPN4, ADGRF1, FAM221A, ZNF493, EYS, ODF2L, ZNF844, ZNF570, POU2F1, INTS6, ASB3, ZNF519, ERBIN, SAMD8, KIR3DX1, PIAS2, AP4S1, ZNF160, OLA1P3, PUS7L, AP3B2, KMT2C,
TUT4, RP11-274B21.1, LRCH3, MGAT4C, SMG1P3, ZBTB37, CEP350, ZNF675, TET2, SPOPL, GK5, ZNF566, ZNF736, ARMC8, SRGAP3, BCLAF3, PIK3C3, ZNF233, RASEF, KIF6, UBN2, ZNF37A, B4GALNT2, ZNF638, RPS6KA5,
TBC1D32, SAG, TCEANC2, VCPIP1, OMG, ZNF654, RDH16, TEX9, LHFPL5, RAPGEF6, STARD9, RP11-453N18.1, S100PBP, ZNF793, ZNF136, AKR1B15, CSMD3, SBF2, GPALPP1, STK33, SFT2D2, KDM7A, RP11-484L7.2, PTEN, RC3H1,
ZNF44, ACSBG1, SCAI, SUZ12P1, NWD1, HLA-DQA1, CA5B, ZNF234, RLF, ZNF808, TULP4, ANXA13, POLR1HASP, ZNF254, RGMA, CAPS2, LINC02210, ZNF615, TNRC6B, RGPD5, NSD3, ZNF708, ZC3H6, DDHD1, RICTOR,
CYB5R4, PPM1A, RP11-386I23.1, ZDHHC17, PTAR1, ZNF91, TAOK1, SPN, STK3, KCNV1, SPATA6L, HECA, ZNF670-ZNF695, VNN3P, CARF, RAB21, ZNF587B, ANKRD20A19P, C2orf81, GALR1, GTF2IP7, ATXN3, TIGD1, TOGARAM1, MYO9A,
UNC13C, PGBD2, ACSM2B, RP11-226E21.4, ZNF587, ZNF850, CLK4, MBTD1, MAPKAPK5, PPP2R2B, ZNF70, FGF13, FBXW7, CACUL1, CROCCP3, ZNF606, FNTA, TRAPPC3L, SERPINA10, ZNF439, AC024560.3, AC073333.1, CCDC171, B3GALT5, MYSM1
